microRNA set: USP9X
Species: Homo sapiens
Database: miEAA, miRTarBase mature

microRNAs (34):
hsa-miR-6818-3p, hsa-miR-6849-3p, hsa-miR-6732-3p, hsa-miR-10a-5p, hsa-miR-3151-3p, hsa-miR-1180-3p, hsa-miR-3160-3p, hsa-miR-4421, hsa-miR-16-5p, hsa-miR-544b, hsa-miR-330-3p, hsa-miR-4768-3p, hsa-miR-10b-5p, hsa-miR-548s, hsa-miR-26b-5p, hsa-miR-339-5p, hsa-miR-708-5p, hsa-miR-92a-3p, hsa-miR-28-5p, hsa-miR-5699-3p, hsa-miR-6817-5p, hsa-miR-186-5p, hsa-miR-7162-3p, hsa-miR-3926, hsa-miR-222-3p,
hsa-miR-4769-3p, hsa-miR-593-3p, hsa-miR-4433a-3p, hsa-miR-640, hsa-miR-4684-5p, hsa-miR-3190-5p, hsa-miR-1283, hsa-miR-6895-3p, hsa-miR-3139
